Relations of Homo sapiens CLDN1 in MSigDB transcription factor motif sets, through Pathway Commons

CLDN1 has its expression controlled by CDC5L; NKX2-1; SP1.